microRNA set: GO0000082 g1 s transition of mitotic cell cycle
Species: Mus musculus
Database: miEAA, miRWalk GO mature

microRNAs (50):
- mmu-let-7b-5p
- mmu-miR-106b-5p
- mmu-miR-122-5p
- mmu-miR-124-3p
- mmu-miR-133a-3p
- mmu-miR-136-5p
- mmu-miR-145a-5p
- mmu-miR-148a-3p
- mmu-miR-148b-3p
- mmu-miR-149-5p
- mmu-miR-150-5p
- mmu-miR-152-3p
- mmu-miR-155-5p
- mmu-miR-15a-5p
- mmu-miR-16-5p
- mmu-miR-17-5p
- mmu-miR-181a-1-3p
- mmu-miR-181a-5p
- mmu-miR-195a-5p
- mmu-miR-19b-3p
- mmu-miR-1a-3p
- mmu-miR-210-3p
- mmu-miR-219a-5p
- mmu-miR-223-3p
- mmu-miR-24-3p
- mmu-miR-26a-5p
- mmu-miR-291a-3p
- mmu-miR-291b-3p
- mmu-miR-294-3p
- mmu-miR-295-3p
- mmu-miR-301b-3p
- mmu-miR-302d-3p
- mmu-miR-30a-5p
- mmu-miR-30e-5p
- mmu-miR-31-5p
- mmu-miR-324-3p
- mmu-miR-335-5p
- mmu-miR-340-5p
- mmu-miR-34a-5p
- mmu-miR-34c-5p
- mmu-miR-362-5p
- mmu-miR-425-5p
- mmu-miR-449a-5p
- mmu-miR-497a-5p
- mmu-miR-503-5p
- mmu-miR-541-5p
- mmu-miR-758-3p
- mmu-miR-7b-5p
- mmu-miR-93-5p
- mmu-mir-98
